# Malignant hyperthermia

Organism: Homo sapiens
Source: Human Phenotype Ontology gene annotations

Malignant hyperthermia is characterized by a rapid increase in temperature to 39-42 degrees C. Malignant hyperthermia may occur in response to either inhalational anesthetics such as halothane, to muscle relaxants such as succinylcholine, or to exercise.

Genes with this phenotype in their diseases (28):
- CHRNG (cholinergic receptor nicotinic gamma subunit): lethal multiple pterygium syndrome (OMIM:253290)
- MYH3 (myosin heavy chain 3): Freeman-Sheldon syndrome (ORPHA:2053, frequent); Freeman-Sheldon syndrome (OMIM:193700, 3/19)
- LRP6 (LDL receptor related protein 6): Autosomal dominant hypohidrotic ectodermal dysplasia (ORPHA:1810, occasional)
- DNM2 (dynamin 2): Autosomal dominant centronuclear myopathy (ORPHA:169189, very rare)
- KDF1 (keratinocyte differentiation factor 1): Autosomal dominant hypohidrotic ectodermal dysplasia (ORPHA:1810, occasional)
- ATP2A1 (ATPase sarcoplasmic/endoplasmic reticulum Ca2+ transporting 1): Brody myopathy (OMIM:601003, 1/1)
- SCO2 (synthesis of cytochrome C oxidase 2): cardioencephalomyopathy, fatal infantile, due to cytochrome c oxidase deficiency 1 (OMIM:604377, 3/3)
- SCN4A (sodium voltage-gated channel alpha subunit 4): Hyperkalemic periodic paralysis (ORPHA:682, occasional)
- BIN1 (bridging integrator 1): Autosomal dominant centronuclear myopathy (ORPHA:169189, very rare)
- NALCN (sodium leak channel, non-selective): Freeman-Sheldon syndrome (ORPHA:2053, frequent)
- CHRND (cholinergic receptor nicotinic delta subunit): lethal multiple pterygium syndrome (OMIM:253290)
- ELP1 (elongator acetyltransferase complex subunit 1): Familial dysautonomia (ORPHA:1764, very frequent)
- HSPG2 (heparan sulfate proteoglycan 2): Schwartz-Jampel syndrome type 1 (OMIM:255800); Schwartz-Jampel syndrome (ORPHA:800, occasional)
- STAC3 (SH3 and cysteine rich domain 3): Native American myopathy (ORPHA:168572, frequent); Bailey-Bloch congenital myopathy (OMIM:255995)
- TRAF6 (TNF receptor associated factor 6): Autosomal dominant hypohidrotic ectodermal dysplasia (ORPHA:1810, occasional)
- CHRNA1 (cholinergic receptor nicotinic alpha 1 subunit): lethal multiple pterygium syndrome (OMIM:253290)
- RYR1 (ryanodine receptor 1): Central core disease (ORPHA:597, frequent); Exercise-induced malignant hyperthermia (ORPHA:466650, very frequent); Autosomal dominant centronuclear myopathy (ORPHA:169189, very rare); 5 more
- CLCF1 (cardiotrophin like cytokine factor 1): Crisponi syndrome (ORPHA:1545, very frequent)
- MYF6 (myogenic factor 6): Autosomal dominant centronuclear myopathy (ORPHA:169189, very rare)
- EDARADD (EDAR associated via death domain): Autosomal dominant hypohidrotic ectodermal dysplasia (ORPHA:1810, occasional)
- MTMR14 (myotubularin related protein 14): Autosomal dominant centronuclear myopathy (ORPHA:169189, very rare)
- EDAR (ectodysplasin A receptor): Autosomal dominant hypohidrotic ectodermal dysplasia (ORPHA:1810, occasional)
- TRAPPC9 (trafficking protein particle complex subunit 9): Intellectual disability-obesity-brain malformations-facial dysmorphism syndrome (ORPHA:352530, very frequent)
- ABCA12 (ATP binding cassette subfamily A member 12): Harlequin ichthyosis (ORPHA:457, occasional)
- CRLF1 (cytokine receptor like factor 1): Crisponi syndrome (ORPHA:1545, very frequent)
- PGM1 (phosphoglucomutase 1): PGM1-congenital disorder of glycosylation (OMIM:614921, 2/19)
- CACNA1S (calcium voltage-gated channel subunit alpha1 S): malignant hyperthermia, susceptibility to, 5 (OMIM:601887); Malignant hyperthermia of anesthesia (ORPHA:423, frequent)
- SCN5A (sodium voltage-gated channel alpha subunit 5): sudden infant death syndrome (OMIM:272120)

Identifier: HP:0002047
Parent terms: is a Abnormality of temperature regulation
